UTP:glucose-1-phosphate uridylyltransferase activity
Macaca mulatta, Gene Ontology annotations

Catalysis of the reaction: alpha-D-glucose 1-phosphate + UTP = diphosphate + UDP-D-glucose.

Identifier: GO:0003983
Parent terms: is a UTP-monosaccharide-1-phosphate uridylyltransferase activity
Aspect: molecular function
Evidence codes: IBA biological aspect of ancestor; IEA electronic annotation

Genes annotated directly (1):
- UGP2 (UDP-glucose pyrophosphorylase 2): enables, IEA; IBA
